Hyperphagia
Mus musculus, Rat Genome Database disease ontology annotations

Ingestion of a greater than optimal quantity of food.

Identifier: DOID:9002916
Synonyms: Overeating; Polyphagia; Polyphagias
Parent terms: is a Digestive Signs and Symptoms
Child terms with annotated genes: Bulimia (5); Obesity, Hyperphagia, and Developmental Delay (1)
Evidence codes: IMP mutant phenotype; ISO sequence orthology

Genes annotated directly (36):
- Ntrk2 (neurotrophic tyrosine kinase, receptor, type 2): ISO from CTD PMID:15494731
- Agrp (agouti related neuropeptide): ISO PMID:11179781
- Hnrnpk (heterogeneous nuclear ribonucleoprotein K): ISO from ClinVar PMID:25741868
- Asl (argininosuccinate lyase): ISO PMID:4062872
- Il18 (interleukin 18): IMP PMID:16732281
- Oprm1 (opioid receptor, mu 1): ISO PMID:21368037; ISO PMID:9808678
- Lep (leptin): ISO from CTD PMID:12177191
- Chd2 (chromodomain helicase DNA binding protein 2): ISO from ClinVar PMID:25384982
- Irf2bpl (interferon regulatory factor 2 binding protein-like): ISO from ClinVar PMID:25741868
- Htr2a (5-hydroxytryptamine (serotonin) receptor 2A): ISO PMID:12392096
- Oprl1 (opioid receptor-like 1): ISO PMID:9669488; ISO PMID:9808678
- Alms1 (ALMS1, centrosome and basal body associated): ISO from ClinVar PMID:17594715
- Igf1r (insulin-like growth factor I receptor): ISO PMID:17567960
- Oprk1 (opioid receptor, kappa 1): ISO PMID:9808678
- Ucp3 (uncoupling protein 3 (mitochondrial, proton carrier)): ISO PMID:10935638
- Brs3 (bombesin-like receptor 3): IMP PMID:9367152
- Vgf (VGF nerve growth factor inducible): ISO from CTD PMID:12177191
- Gnb1 (guanine nucleotide binding protein (G protein), beta 1): ISO from ClinVar PMID:25741868
- Oprd1 (opioid receptor, delta 1): ISO PMID:9808678
- Ass1 (argininosuccinate synthetase 1): ISO PMID:4062872
- Lepr (leptin receptor): ISO from CTD PMID:15093691; ISO PMID:26537785; ISO PMID:9843879
- Adnp (activity-dependent neuroprotective protein): ISO from ClinVar PMID:25741868
- Map2k1 (mitogen-activated protein kinase kinase 1): ISO from ClinVar PMID:25741868
- Hcrt (hypocretin): ISO PMID:12535169; ISO from CTD PMID:27071101
- Adcy3 (adenylate cyclase 3): ISO from ClinVar PMID:25741868
- Penk (preproenkephalin): ISO PMID:20603139
- Magel2 (MAGE family member L2): ISO from ClinVar PMID:25741868
- Hivep2 (human immunodeficiency virus type I enhancer binding protein 2): ISO from ClinVar PMID:28492532
- Otc (ornithine transcarbamylase): ISO PMID:4062872
- Nalcn (sodium leak channel, non-selective): ISO from ClinVar PMID:25683120
- Ehmt1 (euchromatic histone methyltransferase 1): ISO from ClinVar PMID:25741868
- Mc4r (melanocortin 4 receptor): ISO from CTD PMID:23251400
- Myt1l (myelin transcription factor 1-like): ISO from ClinVar PMID:25741868
- H3f3b (H3.3 histone B): ISO from ClinVar PMID:33268356
- Igf1 (insulin-like growth factor 1): ISO PMID:17567960
- Pomc (pro-opiomelanocortin-alpha): ISO PMID:15189116

Genes annotated directly: ISO from ClinVar (7):
- Atp5f1b (ATP synthase F1 subunit beta)
- Cic (capicua transcriptional repressor)
- Kmt2d (lysine (K)-specific methyltransferase 2D)
- Nrxn1 (neurexin I)
- Setd2 (SET domain containing 2)
- Sos1 (SOS Ras/Rac guanine nucleotide exchange factor 1)
- Trio (triple functional domain (PTPRF interacting))

Further genes annotated to more specific terms (4):
Nexmif, Ghrl, Comt, Cck
